Disease: cone-rod dystrophy 18
Species: Caenorhabditis elegans
Database: Alliance of Genome Resources disease annotations
Description: A cone-rod dystrophy that has material basis in homozygous mutation in the RAB28 gene on chromosome 4p15.
Identifier: DOID:0111024
Synonyms: CORD18; RAB28-RELATED DISORDERS
Parent terms: is a cone-rod dystrophy
Evidence codes: IEA electronic annotation

Associated genes (1):
- rab-28 (Ras-related protein Rab-28): implicated via orthology, IEA based on RAB28 (Hsa), Rab28 (Mmu)
